autosomal dominant cutis laxa 2
Homo sapiens, Alliance of Genome Resources disease annotations

An autosomal dominant cutis laxa that has material basis in heterozygous mutation in the FBLN5 gene on chromosome 14q32.

Identifier: DOID:0070136
Synonyms: ADCL2
Parent terms: is a autosomal dominant cutis laxa
Evidence codes: IAGP association of genotype and phenotype

Associated genes (1):
- FBLN5 (fibulin 5): implicated, IAGP
